GO term: ferric-chelate reductase activity
Species: Escherichia coli K-12
Database: Gene Ontology annotations
Description: Catalysis of the reaction: 2 Fe3+-chelate + electron donor = 2 Fe2+-chelate + electron acceptor.
Identifier: GO:0000293
Synonyms: ferric chelate reductase activity; iron chelate reductase activity
Parent terms: is a ferric iron reductase activity
Child terms with annotated genes: ferric-chelate reductase (NADPH) activity (1)
Aspect: molecular function
Evidence codes: IDA direct assay

Genes annotated directly (1):
- fhuF (ferric-siderophore reductase FhuF): enables, IDA PMID:14756576

Further genes annotated to more specific terms (1):
nfeF
